Gene-disease associations from all sources, text mining included, DisGeNET
Organism: Homo sapiens

Systemic fibrinogenolysis: PLAU
Systemic granulomatous disease: IL1B
Systemic juvenile chronic arthritis: FAS
Systemic lupus erythematosus encephalitis: TREX1
Systemic lupus erythematosus in remission: MBL2
Systemic mastocytosis with associated clonal, hematologic non-mast-cell lineage disease: KIT, SRSF2, TET2, ASXL1
Systemic mycosis: GATA2, LGALS3, S100A10, EXOSC3
Systolic Murmurs: TMEM260
Systremma: DMD, BEST1
T cell immunodeficiency primary: ZAP70
T lymphocyte disorder: IL6
T wave alternans: SCN4B
T-CELL IMMUNODEFICIENCY, RECURRENT INFECTIONS, AUTOIMMUNITY, AND CARDIAC MALFORMATIONS: STK4
T-CELL PROLYMPHOCYTIC LEUKEMIA, SOMATIC: ATM
T-CELL RECEPTOR-ALPHA/BETA DEFICIENCY: TRAC
T-Lymphocytopenia, Idiopathic CD4-Positive: UNC119, BCL6, IFIH1
T-cell immunodeficiency, congenital alopecia and nail dystrophy: FOXN1
T-cell lymphocytosis: B3GAT1
T-cell lymphoma/leukemia: SERPINH1, POMC
T2 hypointense basal ganglia: PLA2G6
T>3< thyrotoxicosis: GH1
TAFRO syndrome: IL6, VEGFA, IFNG, MPL, SMUG1
TAKENOUCHI-KOSAKI SYNDROME: CDC42
TANGIER DISEASE, VARIANT: ABCA1
TARP syndrome: RBM10, TARP
TAY-SACHS DISEASE, JUVENILE/ADULT: HEXA
TELANGIECTASIA, HEREDITARY HEMORRHAGIC, TYPE 5: GDF2
TELOMERE LENGTH, MEAN LEUKOCYTE: TERC, STN1, LOC102723407
TENORIO SYNDROME: RNF125
TERT Deficiency: UCN3
TESTES, RUDIMENTARY: RNF113A
TESTICULAR ANOMALIES WITH OR WITHOUT CONGENITAL HEART DISEASE: GATA4
TETRAAMELIA SYNDROME 2: RSPO2
TETRAAMELIA SYNDROME, AUTOSOMAL RECESSIVE: WNT3
THAUVIN-ROBINET-FAIVRE SYNDROME: FIBP
THIAMINE METABOLISM DYSFUNCTION SYNDROME 5 (EPISODIC ENCEPHALOPATHY TYPE): TPK1
THIOUREA TASTING: TAS2R38
THOC6-related developmental delay-microcephaly-facial dysmorphism syndrome: THOC6
THREE M SYNDROME 3: CCDC8
THROMBOCYTHEMIA 1: CALR, THPO, MPL, ATXN2, SH2B3
